Organism: Schizosaccharomyces pombe
Source: PomBase single-locus phenotype annotations

Genes whose perturbation gives this phenotype (1):
- blt1 (ubiquitin domain-like protein Blt1): rga4delta(622-760)-blt1 (fusion_or_chimera, Overexpression, microscopy) PMID:21849474

Phenotype: increased protein localization to cell periphery during vegetative growth
A cell phenotype observed in the vegetative growth phase of the life cycle in which the localization of a protein to the cell periphery is increased.
Identifier: FYPO:0006536
Synonyms: increased protein localisation to cell periphery during vegetative growth
Parent terms: is a abnormal protein localization to cell periphery during vegetative growth
